# NF-Y

Organism: Homo sapiens
Source: Harmonizome dataset MotifMap Predicted Transcription Factor Targets
Set type: transcription factor
Association: target gene-transcription factor associations predicted using known transcription factor binding site motifs
Measurement: association by computational motif search

Genes (734):
ABAT, ABCA7, ACAT2, ACR, ACSL3, ACTL6A, ADAD2, ADAM9, ADAMTS15, ADAMTSL1, ADCYAP1R1, AEN, AGFG2, AGPAT5, AIMP2, AIRE, AMD1, ANK2, ANKRD37, ANKRD49, ANO4, AP2M1, APC, APPL1, ARHGAP11A,
ARHGAP11B, ARHGAP26, ARID4A, ARL2BP, ARL4D, ARX, ASF1B, ATF4, ATF7IP, ATF7IP2, ATOSB, ATP1B4, ATP2A1, ATP5MC1, ATRIP, B2M, BAHD1, BARHL1, BBX, BCKDHB, BCL2L1, BCL2L11, BEST1, BLM, BLOC1S3,
BMAL1, BORA, BPGM, BRPF3, BRWD1-AS1, BUD23, C12orf57, C16orf82, C5orf58, C7orf57, CABIN1, CABYR, CACNA1E, CACNA1G, CACNB3, CADM2, CALCB, CARMN, CASZ1, CAT, CAVIN1, CCDC134, CCDC140, CCDC60, CCDC66,
CCNA1, CCNB2, CCND1, CCNG1, CCNG2, CCNK, CCP110, CCT6A, CCT7, CD46, CDC20, CDC45, CDC6, CDCA2, CDH1, CDH6, CDK5RAP3, CDKN3, CDS2, CDV3, CEBPG, CELF2, CENPA, CENPF, CENPI,
CEP126, CEP55, CEP57, CEP95, CERS6, CFP, CHAC1, CHP1, CHST7, CITED4, CKS2, CLDN11, CLDN17, CLEC18C, CLIP3, CLTA, CNGA4, CNOT6, COG2, COMMD10, COPS7A, COPZ1, COQ10B, COQ8A, COQ8B,
CPD, CPS1, CREBRF, CRKL, CRY2, CSE1L, CSKMT, CSNK1G3, CTDSP2, CTF1, CTH, CTNND1, CWC25, CYTH2, DAB1, DACH2, DBI, DDA1, DDIT4, DDR2, DDX19B, DDX4, DDX50, DEXI, DGCR8,
DISP2, DLG1-AS1, DLG3, DLX1, DMAC2L, DMPK, DMRT2, DNAJB11, DNAJB12, DNAJC27-AS1, DNAJC3, DOLPP1, DPAGT1, DPYSL2, DPYSL5, DSTN, DYRK1B, E2F3, EAF2, EBAG9, ECH1, ECT2, EDEM1, EHBP1, EHF,
EIF2B2, ELAVL4, ELMOD2, EMSY, EMX2, ENOPH1, EPC2, EPHB4, ESCO2, ESPL1, ESRRB, ETAA1, FAAP24, FADS2, FAM110A, FAM117B, FAM162A, FAM180A, FAM221B, FANCG, FAR1, FBL, FCHO1, FDFT1, FDPS,
FEM1A, FER, FER1L4, FICD, FKBPL, FLJ31104, FLVCR1, FLYWCH2, FOSB, FOXC1, FOXN3-AS1, FPGS, FTL, FZD2, GADD45G, GALT, GAN, GAS2L3, GATA3, GBF1, GCA, GCAT, GCDH, GCHFR, GGNBP2,
GK, GLS, GLYR1, GNAT1, GORAB, GPHRB, GPR137C, GPR3, GPR50, GRB7, GRHL2, GSTZ1, GTF2E1, GTF2IRD2B, GUCA2A, GUCY1B1, H1-2, H1-4, H2BC1, H3-4, H3C4, H3C7, HABP4, HACL2, HARS1,
HAS2-AS1, HBA1, HCP5, HDAC1, HELB, HEMK1, HERC3, HES1, HEXB, HIC1, HIF1A, HINFP, HK1, HLX, HMCN1, HMG20A, HMG20B, HMGA2, HMGB3, HMX2, HOGA1, HORMAD1, HOXA-AS3, HOXB1, HOXC9,
HOXD-AS2, HSCB, HSD17B12, HSD17B14, HSP90B1, HSPA14, HSPA1A, HSPA1B, HSPA2, HTR2C, ICAM5, ID1, IFFO2, ING3, INSIG1, INSM1, IP6K1, ISL2, JARID2, JUNB, KATNAL2, KBTBD8, KCNA1, KCNA2, KCTD7,
KDM4A, KDM4B, KDM6A, KGD4, KIF1B, KIF20B, KIF23, KLF11, KMT5A, KMT5C, KPNA2, KPNB1, KRTAP1-5, L3MBTL2, LARP1, LASP1NB, LCLAT1, LEMD3, LHX1, LIN28A, LIN52, LINC00331, LINC02913, LIPG, LMCD1,
LOC100507217, LOC100507373, LOC100507384, LOC389332, LONRF3, LPL, LRATD1, LRIG2, LRRC45, LRRC8B, LRRC9, LYPD6, MACO1, MACROD2, MAEA, MAEL, MAF1, MAML1, MANF, MAP2K1, MAPRE3, MARCKS, MARK3, MAT2B, MAZ,
MBNL1, MBNL2, MCCC2, MCM3AP-AS1, MCM5, ME2, MED21, MEG3, MEIOC, MEIS1, MEPE, METTL13, MFSD11, MID1IP1, MIDN, MIIP, MIMT1, MIR10A, MIR1179, MIR148A, MIR1539, MIR17HG, MIR301B, MIR3175, MIR3917,
MIR4466, MIR5191, MIR639, MIR675, MIR9-1, MIR9-3, MIS12, MLEC, MLYCD, MORN2, MPND, MSH5-SAPCD1, MSX1, MSX2, MTFR1, MTMR14, MTRFR, MXI1, MYH14, MYLIP, MYOCD, MYRF, NAA10, NAA11, NABP2,
NANS, NARF, NBEA, NCAM1, NCAPD2, NDE1, NDRG4, NDUFA6-DT, NDUFAF2, NDUFS8, NEK7, NET1, NEUROG1, NEUROG2, NEUROG3, NFIA, NFYA, NFYC, NHERF1, NIPAL1, NLGN2, NMNAT1, NOP2, NOP56, NPTX2,
NR5A2, NSDHL, NUCB2, NUP214, NUS1, OLIG1, OLIG2, OLMALINC, OS9, OSBPL9, OSTF1, OTX1, PACSIN3, PAK3, PAK4, PALS1, PAQR4, PARPBP, PAX6-AS1, PBX3, PCDH17, PCF11, PCK2, PCNA-AS1, PCNT,
PCP4, PCYOX1L, PDE1B, PDE4A, PDGFA, PDIA3, PDIK1L, PDXP, PEBP1, PGD, PHF1, PHF20, PHF21B, PHF6, PHKG2, PI4K2A, PIK3IP1, PIK3R1, PIMREG, PKP4, PLA2G15, PLCXD2, PLEKHD1, PLK1, PMF1,
PMF1-BGLAP, PNP, PNPO, PNRC1, PNRC2, POLR3GL, POU3F2, POU3F3, PPARD, PPFIBP1, PPHLN1, PPM1A, PPM1B, PPM1G, PPP1R1B, PPP1R3F, PPP1R7, PPP2R1A, PPP2R5C, PPP2R5D, PPP6R3, PQBP1, PRDM11, PRKAR1A, PRKCSH,
PRKD2, PRND, PRPF38B, PRPF40B, PRR12, PRR14, PRR7-AS1, PSAT1, PSMA3, PSMA5, PSMB10, PTF1A, PTGER4, PTPN1, PTPN13, QARS, QTRT2, RAB11B, RAB33A, RAB5IF, RABGEF1, RAD54L, RAG1, RALGPS1, RAP2A,
RASSF1, RBFOX1, RBL2, RBM14, RBM14-RBM4, RBM3, RBM44, RBM46, RCCD1, RCN1, REC8, REEP6, RETREG3, RGL3, RGS2, RGS3, RGS9, RHNO1, RHOB, RNASEH2A, RNF181, RNF20, RNF214, RNF5, RORB,
RP2, RPE, RPL13, RPL14, RPLP1, RPN2, RPRD2, RUNX1, RWDD2A, SANBR, SCD, SELENOO, SERTAD4BP, SESN2, SETD5, SFXN3, SGO2, SH3BGR, SH3GL3, SHBG, SLC1A4, SLC20A1, SLC22A6, SLC25A25, SLC25A27,
SLC25A4, SLC25A42, SLC2A1-DT, SLC2A4, SLC2A8, SLC4A8, SMAD6, SMARCAD1, SMIM45, SNAI3-AS1, SNORA84, SNORD98, SNRPA, SNX11, SNX7, SON, SOX1, SOX14, SOX2, SOX4, SOX9, SP1, SP4, SP9, SPDYA,
SPHK2, SQLE, SREBF2, SRRM1, SSX6P, ST3GAL3, STAG2, STARD4-AS1, STARD8, STIP1, STRA8, STYXL1, SUCO, SYNGAP1, SYNGR4, SYNM, SYT1, TACC3, TAF15, TAF4B, TAF8, TARBP2, TBX19, TCF19, TDO2,
TDRD3, TEF, TENM4, TENT5C, TERB2, TERC, TERF1, TES, THBS1, THG1L, TIMM17A, TLE4, TLX3, TM7SF2, TMA7, TMBIM6, TMC4, TMEM108, TMEM125, TMEM165, TMEM170B, TMEM183A, TMEM201, TMEM45A, TMEM86A,
TMEM94, TMSB15B, TMX2, TMX2-CTNND1, TNKS, TNRC6B, TOB1-AS1, TOMM40, TPCN2, TPST1, TRAFD1, TRAPPC12, TRIB1, TRNP1, TROAP, TSPAN13, TSPAN15, TSPAN33, TSPYL2, TTC9C, TTLL9, TUBB4B, TUG1, TULP3, TUT1,
TWIST2, TXLNG, TXNIP, UBALD2, UBAP1, UBB, UHRF1, UNG, USP1, USP21, USP39, USP42, USP5, UTP18, UVRAG, UXT, VASH2, VASN, VBP1, VIM, VLDLR, VSX2, WASF3, WBP1, WDR19,
WDR25, WDR62, WDR74, WDR81, WDR83, WNT16, WNT8B, XAB2, YIPF4, YJU2B, ZBED5-AS1, ZBTB10, ZBTB9, ZC2HC1A, ZC3H14, ZCCHC12, ZCCHC2, ZDHHC5, ZFP3, ZIC1, ZIC3, ZKSCAN5, ZNF189, ZNF326, ZNF397,
ZNF436-AS1, ZNF526, ZNF638, ZNF653, ZNF687, ZNF8, ZNHIT3, ZSCAN2, ZSWIM4
